GO term: tRNA queuosine(34) biosynthetic process
Species: Rattus norvegicus
Database: Gene Ontology annotations
Description: The chemical reactions and pathways resulting in the formation of queuosines, a series of nucleosides found in position 34 of tRNA and having an additional pentenyl ring added via an NH group to the methyl group of 7-methylguanosine. The pentenyl ring may carry other substituents. The wobble nucleoside of the tRNA sequence  (position 34) corresponds to the first position of the anticodon.
Identifier: GO:0008616
Synonyms: queuosine anabolism; queuosine biosynthesis; queuosine biosynthetic process; queuosine formation; queuosine synthesis
Parent terms: is a tRNA wobble guanine modification; is a biosynthetic process
Child terms with annotated genes: tRNA queuosine(34) biosynthetic process from salvaged queuine (1)
Aspect: biological process
Evidence codes: TAS traceable author statement

Genes annotated directly (1):
- Qtrt1 (queuine tRNA-ribosyltransferase catalytic subunit 1): involved in, TAS PMID:6986171

Further genes annotated to more specific terms (1):
- Slc35f2 (solute carrier family 35, member F2)
